MYC 28411283 ChIP-Seq MDA231-LM2-4175 Human BreastCancer
Homo sapiens, Enrichr library ChEA 2022

Study: PMID:28411283
Set type: target genes near binding peaks of a transcription factor in ChIP experiments
Resource: https://maayanlab.cloud/chea3/

Genes (2441):
A1BG, AAR2, AARS1, AARSD1, AASDH, AATF, ABCB10, ABCC10, ABCC12, ABCC4, ABCC5, ABCF2, ABCF3, ABHD14B, ABHD5, ABL1, ABLIM1, ABR, ACACA, ACAD10, ACAD9, ACAT1, ACBD5, ACCS, ACLY,
ACOX1, ACP1, ACTB, ACTG1, ACTL6A, ACTN1, ACTR3, ACY1, ADAM11, ADAMTS17, ADAT2, ADCK1, ADCK5, ADGRE5, ADK, ADORA2B, ADRM1, ADSL, ADSS2, AEBP2, AEN, AFMID, AGAP3, AGL, AGO2,
AGPAT5, AGTPBP1, AHCTF1, AHCY, AHSA1, AIMP2, AJM1, AK2, AK7, AKAP10, AKAP8, AKR1A1, AKT1S1, AKT2, ALCAM, ALDH16A1, ALDH18A1, ALDH1B1, ALDH3A2, ALDH3B1, ALDOA, ALDOC, ALG13, ALG3, ALG8,
ALKBH1, ALKBH2, ALKBH8, AMPD2, ANAPC1, ANAPC10, ANAPC13, ANAPC15, ANAPC2, ANAPC5, ANAPC7, ANK2, ANKHD1-EIF4EBP3, ANKRA2, ANKRD13D, ANKRD17, ANKRD27, ANKRD28, ANKRD31, ANKRD40, ANP32A, ANP32B, AP2S1, AP3D1, AP3M2,
AP4M1, APBA3, APBB3, APEH, APEX1, APLP2, APMAP, APRT, ARAP1, ARF1, ARF4, ARF6, ARHGAP1, ARHGAP22, ARHGDIA, ARHGEF17, ARHGEF19, ARHGEF3, ARHGEF39, ARID1A, ARID3A, ARID3B, ARIH2, ARL1, ARL16,
ARL6IP4, ARL6IP6, ARMC5, ARPC3, ARPC5L, ARPIN, ARPIN-AP3S2, ARRDC1, ARRDC2, ARSG, ASB13, ASB7, ASCC1, ASH1L, ASH2L, ASPHD1, ASXL1, ATAD2, ATAD3A, ATAD3B, ATF4, ATG12, ATG16L2, ATIC, ATL2,
ATL3, ATM, ATP13A1, ATP2A2, ATP5F1A, ATP5F1D, ATP5MC1, ATP5MC2, ATP5ME, ATP5MF-PTCD1, ATP5PD, ATP6V0A1, ATP8B3, ATR, ATXN2, ATXN2L, ATXN7L2, ATXN7L3, AUP1, AURKB, AVPI1, AXIN2, AXL, AZIN1, B3GALNT2,
B3GAT3, B3GNT3, B4GALT2, B4GALT3, B9D1, BAG1, BAP1, BAZ2A, BAZ2B, BCAR3, BCAT1, BCAT2, BCCIP, BCL2L1, BCL2L11, BCL3, BCLAF1, BCS1L, BDH1, BEGAIN, BFSP1, BHLHE40, BIRC5, BIRC6, BLM,
BLOC1S6, BMP2K, BMS1, BNIP1, BOD1, BOP1, BRCA2, BRD9, BRICD5, BRIX1, BRMS1L, BRWD1, BTAF1, BTF3, BTF3L4, BUD13, BYSL, BZW2, C1QBP, C2CD5, CA13, CAAP1, CACTIN, CACUL1, CAD,
CAGE1, CALCOCO1, CALR, CAMKK2, CAMKMT, CAMLG, CAMTA1, CAMTA2, CAND1, CANX, CAP1, CARS1, CASP8, CATSPERD, CATSPERG, CAVIN3, CBFA2T2, CBX2, CBX5, CC2D2A, CCAR2, CCDC12, CCDC124, CCDC28B, CCDC43,
CCDC47, CCDC57, CCDC6, CCDC61, CCDC86, CCDC88C, CCDC9, CCDC90B, CCDC9B, CCN3, CCNB1, CCND1, CCND3, CCNE2, CCNF, CCNL1, CCT2, CCT3, CCT4, CCT5, CCT6A, CCT7, CCT8, CD151, CD164,
CD320, CD44, CD55, CD63, CD68, CD9, CDC25A, CDC37, CDC6, CDC7, CDCA5, CDCA7, CDCA7L, CDCA8, CDIP1, CDK10, CDK12, CDK13, CDK4, CDK5RAP3, CDKL1, CDKL3, CDKN2D, CEBPZ, CELF1,
CELSR3, CENPF, CENPM, CENPO, CENPP, CENPT, CENPU, CEP164, CEP192, CEP290, CEP63, CEP83, CEP85, CFAP298, CFAP410, CFL1, CHAC1, CHCHD10, CHCHD4, CHCHD6, CHD9, CHEK1, CHERP, CHFR, CHKA,
CHMP2A, CHMP4B, CHMP7, CHRAC1, CHSY1, CHTF8, CHTOP, CIAO1, CIB1, CIPC, CISD3, CITED2, CKLF, CKS2, CLCC1, CLCF1, CLINT1, CLK2, CLN3, CLN6, CLNS1A, CLP1, CLPB, CLTC, CLUH,
CMC1, CMC2, CMIP, CMSS1, CNBP, CNIH3, CNOT1, CNOT4, CNOT8, CNPY2, CNPY3, CNST, CNTRL, COA3, COA4, COA7, COASY, COG1, COG8, COIL, COL7A1, COLGALT1, COMMD10, COMMD4, COMMD5,
COMMD6, COMTD1, COPS3, COPS7A, COQ5, COQ8A, CORO1C, CORO6, COTL1, COX10, COX20, COX8A, CPAP, CPVL, CRACR2B, CRCP, CRELD1, CRLF3, CRTC1, CRYL1, CRYZ, CS, CSE1L, CSKMT, CSNK1D,
CSTF1, CSTF3, CTC1, CTDSP1, CTPS1, CTSC, CTSF, CTTN, CTU1, CUEDC1, CUL2, CUL5, CUL7, CUTC, CYB561, CYB561A3, CYB5D2, CYBA, CYCS, CYP2R1, CYP2U1, CZIB, DARS1, DARS2, DBI,
DBN1, DBNDD2, DCAF1, DCAF10, DCAF11, DCAF13, DCAF17, DCAF4, DCAF7, DCAKD, DCLRE1B, DCLRE1C, DCP1A, DCPS, DCTPP1, DDB1, DDIT3, DDIT4, DDN, DDX1, DDX10, DDX18, DDX20, DDX21, DDX23,
DDX24, DDX27, DDX31, DDX39A, DDX3X, DDX41, DDX46, DDX49, DDX5, DDX51, DDX54, DDX55, DENR, DEPDC5, DERL1, DERL3, DESI1, DFFA, DGLUCY, DHCR24, DHDDS, DHODH, DHRS13, DHRS3, DHX15,
DHX30, DHX33, DHX34, DHX37, DIAPH1, DIDO1, DIMT1, DIP2A, DIS3L, DKC1, DLAT, DLGAP4, DLK2, DNA2, DNAAF2, DNAAF5, DNAH2, DNAJA1, DNAJA3, DNAJB4, DNAJC2, DNAJC25, DNAJC8, DNLZ, DNMT1,
DNPH1, DNTTIP2, DOHH, DOT1L, DPAGT1, DPH1, DPH2, DPH5, DPH7, DPP3, DPP7, DPP9, DRAM1, DRAM2, DRG1, DRG2, DSN1, DTL, DTWD1, DTYMK, DUS2, DUS3L, DUSP14, DUSP28, DUSP6,
DUSP7, DYNC1I2, DYRK3, E2F3, E2F5, E2F6, E2F8, EARS2, EBAG9, EBNA1BP2, EBPL, ECHDC1, ECI1, ECSIT, EDC3, EEA1, EED, EEF1A1, EEF1AKMT1, EEF1B2, EEF1D, EEF1G, EEF2, EEF2K, EFNA5,
EFTUD2, EHD1, EI24, EIF1, EIF1AD, EIF2A, EIF2B1, EIF2B3, EIF2B5, EIF2S1, EIF2S2, EIF2S3, EIF3A, EIF3B, EIF3D, EIF3E, EIF3G, EIF3H, EIF3K, EIF3L, EIF3M, EIF4A2, EIF4B, EIF4E, EIF4EBP1,
EIF4G1, EIF4G2, EIF4G3, EIF4H, EIF5, EIF5A, EIF5A2, EIF6, EIPR1, ELL3, ELOB, ELOC, ELOVL1, ELOVL5, ELP2, EMC1, EMC2, EMC3, EMC8, EMC9, EMD, EME1, EMG1, ENDOG, ENOPH1,
ENOX1, ENTPD5, ENTR1, ENY2, EPB41, EPB41L4B, EPC1, EPC2, EPOP, EPRS1, EPS8L2, ERCC1, ERCC5, ERF, ERI2, ERLIN1, ERLIN2, ERMARD, ERP29, ESCO1, ESR2, ESRP2, ESRRA, ETF1, EVPL,
EXD2, EXOSC2, EXOSC3, EXOSC4, EXOSC5, EXOSC6, EXOSC7, EXOSC8, EYA3, F13A1, F8, FAAP100, FABP5, FADS1, FADS2, FADS3, FAF1, FAM120A, FAM120AOS, FAM133B, FAM161A, FAM174C, FAM3C, FAM53A, FAN1,
FANCA, FANCC, FANCE, FANCI, FARS2, FARSA, FARSB, FASN, FASTKD4, FBF1, FBL, FBXL19, FBXL5, FBXO22, FBXO36, FBXO5, FBXW11, FBXW8, FCHSD2, FCRLB, FDX2, FEM1A, FEM1B, FEN1, FGFBP3,
FGFRL1, FIBP, FITM2, FKBP15, FKBP5, FLAD1, FNBP4, FNTA, FNTB, FOXJ3, FOXK1, FOXO3, FOXP4, FOXRED2, FPGS, FRA10AC1, FRAS1, FRAT1, FRS3, FTCDNL1, FTSJ3, FUBP1, FUCA2, FUS, FXN,
FXYD5, FYCO1, FZR1, G3BP1, G3BP2, G6PC3, GABARAP, GABPB1, GABPB2, GADD45B, GADD45GIP1, GALE, GALK1, GALNT7, GAPDH, GAR1, GART, GATC, GATD1, GBE1, GCLC, GCN1, GDI2, GEMIN4, GEMIN5,
GEMIN6, GEMIN7, GEMIN8, GFM2, GFOD1, GGA1, GGNBP2, GID4, GINS3, GIPC1, GLO1, GLOD4, GLT8D1, GMEB2, GMFB, GMPR2, GNAI2, GNL2, GNL3, GNL3L, GNPNAT1, GOLGA3, GOLGA5, GOLIM4, GPATCH4,
GPBP1L1, GPD2, GPHN, GPN3, GPT2, GPX1, GPX4, GRPEL1, GRPEL2, GRSF1, GRWD1, GSK3A, GSPT1, GSTZ1, GTF2A1, GTF2H2C, GTF2I, GTF3A, GTF3C2, GTPBP10, GTPBP3, GTPBP4, GUCD1, GUF1, GUSB,
GZF1, H2AZ1, H4C8, HACD1, HADH, HAGH, HAUS6, HAUS8, HCFC1, HCFC1R1, HDAC2, HEATR1, HEATR6, HECTD1, HECTD2, HELLS, HEMK1, HEMK2, HERPUD1, HES4, HGS, HIGD1A, HIGD2A, HIKESHI, HINFP,
HIRIP3, HK1, HLTF, HM13, HMBS, HMCES, HMGA1, HMGA2, HMGN4, HMGXB3, HMOX2, HNRNPA1, HNRNPAB, HNRNPD, HNRNPDL, HNRNPF, HNRNPH1, HNRNPH3, HNRNPK, HNRNPL, HNRNPM, HNRNPR, HNRNPUL1, HOOK2, HOXB9,
HPD, HPS5, HRH1, HSD11B1L, HSP90AA1, HSP90AB1, HSPA14, HSPA2, HSPA8, HSPA9, HSPB1, HSPBAP1, HSPBP1, HSPD1, HSPE1-MOB4, HYAL3, HYLS1, HYOU1, IARS1, ICAM5, IDH3G, IER2, IFRD2, IFT140, IGF1R,
IGFLR1, IL17RC, IL6, ILF3, IMMT, IMP3, IMP4, IMPA2, IMPDH2, INF2, ING5, INO80, INPP5B, INSIG1, INTS13, IP6K1, IPO13, IPO4, IPO7, IPPK, IQCJ-SCHIP1, IREB2, IRF3, ISG20, IST1,
ITFG2, ITGB3BP, ITPA, ITPR1, ITPR3, JADE1, JADE2, JAGN1, JARID2, JMJD6, JOSD2, JRK, JUNB, KANSL3, KARS1, KAT2A, KAT6B, KCNAB2, KCNQ5, KCTD11, KCTD13, KCTD5, KDM2A, KDM3A, KDM4C,
KEAP1, KHDC1, KHDRBS1, KIAA0319L, KIAA1586, KIAA1755, KIF15, KIF18B, KIF20A, KIF20B, KIF23, KIF2A, KLF16, KLF4, KLHDC3, KLHDC4, KLHL18, KLHL21, KMT2A, KMT2B, KNOP1, KNTC1, KPNA2, KPNA3, KPNA4,
KPNB1, KTI12, KXD1, L2HGDH, L3HYPDH, LACTB2, LAGE3, LAMB2, LAP3, LARP1, LARP4, LARS1, LBHD1, LBX2, LCMT2, LDHA, LDHB, LDLR, LEFTY1, LEKR1, LENG1, LENG8, LETM1, LGMN, LIAS,
LIG1, LIG3, LIMD1, LIN54, LMAN2, LMNA, LNP1, LNPEP, LNX2, LOXL3, LPP, LRFN4, LRP2, LRP6, LRP8, LRPPRC, LRR1, LRRC41, LRRC45, LRRC59, LRRC8A, LRRC8B, LRSAM1, LSG1, LSM7,
LTA4H, LTO1, LTV1, LUC7L, LUC7L3, LYRM2, LZTR1, M6PR, MACROD1, MAD2L1, MADD, MAEA, MAGI1, MAGOHB, MAMSTR, MAN2A2, MAN2C1, MANBAL, MAP2K1, MAP2K2, MAP2K3, MAP2K7, MAP4, MAP6D1, MAPK1IP1L,
MAPK8, MAPK9, MAPKAPK3, MARCHF6, MARS1, MARS2, MARVELD1, MAST2, MAT2A, MATR3, MAX, MAZ, MBD3, MBD6, MBTD1, MBTPS2, MC1R, MCCC2, MCM2, MCM3, MCM4, MCOLN1, MCRIP1, MDM4, MDN1,
ME3, MECR, MED15, MED17, MED26, MED4, MEF2A, MEF2D, MEIG1, MEMO1, MEN1, MEPCE, MESP1, MET, METAP1, METAP1D, METAP2, METTL1, METTL21A, METTL23, METTL25, METTL26, METTL2A, METTL3, METTL8,
MEX3A, MFSD12, MFSD2A, MFSD8, MGAT1, MICAL2, MICOS10, MID1IP1, MIDN, MIEF1, MIF, MIMS1, MIPEP, MIS12, MIS18BP1, MITF, MKRN2, MLEC, MLH1, MLKL, MLLT10, MLLT6, MLX, MLXIP, MMAB,
MMACHC, MMS19, MNT, MOCOS, MOCS3, MOGS, MON1A, MORC2, MORF4L1, MOV10L1, MPDU1, MPHOSPH10, MPHOSPH6, MPHOSPH9, MPI, MPP3, MPRIP, MRI1, MRM1, MRNIP, MROH8, MRPL1, MRPL15, MRPL17, MRPL2,
MRPL20, MRPL24, MRPL3, MRPL35, MRPL36, MRPL38, MRPL4, MRPL40, MRPL42, MRPL45, MRPL48, MRPL49, MRPL58, MRPS12, MRPS15, MRPS16, MRPS2, MRPS23, MRPS25, MRPS26, MRPS27, MRPS28, MRPS33, MRPS35, MSANTD2,
MSH2, MSH6, MSL2, MSTO1, MT1A, MTA3, MTCL2, MTERF3, MTF1, MTG1, MTG2, MTHFD1, MTHFD1L, MTHFD2, MTIF2, MTPAP, MTR, MTX3, MUC1, MUC2, MUS81, MUTYH, MXD1, MXD3, MXI1,
MYADM, MYBBP1A, MYCBP2, MYNN, MZF1, MZT1, NAA10, NAA15, NAA16, NAA20, NAA25, NAA80, NAAA, NAB2, NACA, NADK2, NAGS, NANP, NANS, NAP1L1, NAP1L4, NASP, NAT10, NAT9, NAXD,
NBPF15, NCAPD3, NCAPH, NCAPH2, NCBP1, NCBP2, NCBP2AS2, NCDN, NCK1, NCOA7, NDC1, NDOR1, NDUFA11, NDUFA7, NDUFAB1, NDUFAF2, NDUFAF3, NDUFAF4, NDUFB9, NDUFS3, NDUFS5, NDUFS7, NECAP2, NEK6, NEK8,
NELFA, NEURL4, NFATC3, NFE2L1, NFE2L2, NFX1, NFYC, NGRN, NHEJ1, NHERF2, NHP2, NIFK, NKAPD1, NKIRAS1, NKIRAS2, NLE1, NLK, NME1, NME2, NME6, NMT1, NOA1, NOB1, NOC3L, NOCT,
NOL10, NOL11, NOL3, NOL6, NOL7, NOLC1, NOP14, NOP2, NOP53, NOP56, NOP58, NPHP4, NPL, NPM1, NPRL2, NQO1, NR1D1, NR1H2, NR1H3, NR2C2AP, NR2F2, NR6A1, NRAS, NREP, NRL,
NSMCE1, NSMCE4A, NSRP1, NSUN2, NT5C2, NTHL1, NTMT1, NUCLEOLIN, NUDC, NUDCD2, NUDCD3, NUDT19, NUDT22, NUDT5, NUDT9, NUF2, NUFIP1, NUFIP2, NUP107, NUP153, NUP155, NUP160, NUP214, NUP35, NUP42,
NUP54, NUP62, NUP85, NUP88, NUP93, NUS1, NUTF2, NUTM1, NXT1, OAF, ODC1, OGA, OGG1, OGT, OIP5, OLA1, OPA1, OPA3, ORC3, OSBPL1A, OTUD1, OTUD6B, OXLD1, OXNAD1, OXR1,
OXSR1, P3H4, P4HA1, P4HB, P4HTM, PA2G4, PABPC1, PACRGL, PAFAH1B2, PAFAH1B3, PAFAH2, PAGR1, PAICS, PAIP2, PAM16, PANK3, PAPOLA, PARK7, PARL, PARP2, PARP3, PATZ1, PBX3, PC, PCBP1,
PCBP2, PCGF1, PCIF1, PCNA, PCNP, PCNT, PCNX4, PCYT1A, PDAP1, PDCD1, PDCD11, PDCD2L, PDCD6, PDCL, PDCL3, PDE12, PDE4A, PDE8A, PDHB, PDIA4, PDIA5, PDK2, PDP2, PDSS1, PDXK,
PDZD8, PEBP1, PEG10, PEMT, PER1, PER2, PERM1, PES1, PET117, PEX10, PEX14, PEX6, PFAS, PFDN4, PFKFB3, PFKP, PFN1, PGAM5, PGAP2, PGBD4, PGD, PGLS, PGM1, PGM2, PGM2L1,
PGP, PGRMC2, PHC2, PHF14, PHF19, PHF5A, PHKG2, PHLDA2, PHPT1, PHRF1, PI4K2A, PI4K2B, PIBF1, PICALM, PIGO, PIGT, PIGU, PIGW, PIK3R3, PILRB, PIM3, PIMREG, PINX1, PIP4K2B, PISD,
PITRM1, PKM, PKN2, PLAU, PLD6, PLEC, PLEKHG3, PLEKHG4, PLEKHJ1, PLK1, PLK2, PLK3, PMS1, PMVK, PNKP, PNN, PNO1, PNPLA6, PNPO, PNPT1, POC5, POGLUT1, POGLUT3, POLD1, POLD2,
POLE2, POLE4, POLG, POLG2, POLR1A, POLR1B, POLR1C, POLR1D, POLR1E, POLR2A, POLR2H, POLR3A, POLR3B, POLR3C, POLR3E, POLR3G, POLR3H, POLRMT, POM121C, POMP, POP1, POP4, POP7, POU2F1, POU6F1,
PPA1, PPAN, PPCDC, PPFIA2, PPFIBP1, PPIA, PPIB, PPID, PPIF, PPIH, PPIL1, PPIP5K2, PPM1A, PPM1F, PPM1G, PPP1R12C, PPP1R13L, PPP1R14B, PPP1R37, PPP1R3E, PPP1R8, PPP1R9B, PPP2R1A, PPP2R2A, PPP2R3C,
PPP2R5B, PPP4R3A, PPP4R3B, PPP5C, PPRC1, PPT1, PPTC7, PRAF2, PRC1, PRCC, PRCD, PRDX1, PRDX3, PREPL, PRG2, PRKACB, PRMT1, PRMT2, PRMT3, PRMT5, PROSER3, PRP4K, PRPF19, PRPF31, PRPF38B,
PRPF40A, PRPF6, PRPF8, PRPSAP1, PRR12, PRR14L, PRR7, PRRC1, PSAT1, PSMA1, PSMA4, PSMB1, PSMB2, PSMB3, PSMB6, PSMC3, PSMC4, PSMD12, PSMD14, PSMD7, PSMD8, PSME3, PSMG4, PSPH, PTBP1,
PTCD1, PTDSS2, PTGES2, PTGES3, PTK6, PTMA, PTP4A2, PTPA, PTPN21, PTPN23, PTRH2, PTRHD1, PUF60, PUM1, PUM3, PURG, PUS1, PWP1, PXN, PYCR1, PYCR3, PYGB, PYGL, PYROXD1, PYROXD2,
QARS1, QDPR, QPCTL, QTRT1, QTRT2, RAB10, RAB11A, RAB1A, RAB34, RAB35, RAB5IF, RABEPK, RABGGTA, RABGGTB, RAC3, RACGAP1, RACK1, RAD17, RAD23A, RAD23B, RAD50, RAD51D, RAD54L, RAD9A, RAE1,
RALGDS, RALY, RAN, RANBP2, RANGAP1, RAP1GDS1, RAPGEF3, RARA, RASSF1, RAVER1, RBBP4, RBL1, RBM12, RBM14, RBM14-RBM4, RBM18, RBM25, RBM28, RBM3, RBM38, RBM39, RBM4, RBM4B, RBM6, RBMX,
RBPJ, RBX1, RCC1, RCCD1, RCOR1, RCOR3, RELT, REPIN1, REV3L, REXO2, REXO4, RFC2, RFC4, RFT1, RFWD3, RFX3, RGS16, RHBDD1, RHOF, RHOQ, RIDA, RIF1, RILPL1, RIN1, RIOK2,
RIOX2, RNASEH1, RNASEH2C, RNF121, RNF13, RNF145, RNF168, RNF187, RNF208, RNF220, RNF227, RNF34, RNF4, RNF6, RNH1, RNPS1, ROBO3, ROMO1, RPA2, RPF2, RPGRIP1L, RPIA, RPL10, RPL10A, RPL11,
RPL12, RPL13, RPL13A, RPL14, RPL17, RPL18A, RPL19, RPL21, RPL22, RPL22L1, RPL23, RPL24, RPL26, RPL26L1, RPL27, RPL27A, RPL29, RPL3, RPL30, RPL31, RPL32, RPL34, RPL35, RPL35A, RPL36,
RPL36A-HNRNPH2, RPL36AL, RPL37, RPL37A, RPL38, RPL39, RPL4, RPL41, RPL5, RPL6, RPL7, RPL7A, RPL7L1, RPL8, RPLP1, RPLP2, RPN1, RPN2, RPP25, RPP40, RPRD1B, RPS10, RPS10-NUDT3, RPS11, RPS12,
RPS13, RPS14, RPS15, RPS15A, RPS16, RPS18, RPS19, RPS2, RPS21, RPS23, RPS24, RPS25, RPS26, RPS27, RPS27A, RPS27L, RPS29, RPS3, RPS3A, RPS4X, RPS6, RPS6KA5, RPS6KB1, RPS7, RPS8,
RPS9, RPSA, RPUSD2, RRAS, RRM1, RRM2, RRP12, RRP15, RRP36, RRP8, RRP9, RSL1D1, RSL24D1, RSPH3, RSRC2, RTEL1, RTF1, RTN4RL2, RUVBL1, RUVBL2, RWDD1, RWDD2B, RXYLT1, S100A10, S100A13,
S100A16, S100A2, S100A6, S100PBP, SAAL1, SACM1L, SAE1, SAMM50, SAP18, SAR1B, SART1, SASS6, SATB2, SAXO5, SBNO2, SCAF1, SCAF11, SCAMP3, SCAND1, SCAP, SCD, SCFD2, SCN5A, SCO1, SCO2,
SDAD1, SDC1, SDR39U1, SEC11A, SEC14L1, SEC16A, SEC22C, SEC23IP, SEC24C, SEC24D, SEC31A, SEC61G, SECISBP2, SEH1L, SELENOH, SELENOW, SENP8, SEPHS1, SEPTIN11, SEPTIN2, SEPTIN7, SEPTIN9, SERBP1, SERF2, SERPINE1,
SET, SETD1A, SETD4, SETD6, SETMAR, SF3A3, SF3B3, SF3B5, SF3B6, SFPQ, SFSWAP, SFT2D3, SFXN2, SGF29, SGMS1, SGTA, SH2B1, SH2D5, SH3BP2, SHLD2, SHMT2, SIPA1L3, SIRAL1, SIX5, SKA3,
SLBP, SLC12A9, SLC17A5, SLC17A7, SLC17A9, SLC1A5, SLC22A4, SLC25A10, SLC25A11, SLC25A17, SLC25A19, SLC25A22, SLC25A25, SLC25A26, SLC25A28, SLC25A3, SLC25A32, SLC25A39, SLC25A45, SLC25A51, SLC27A1, SLC29A1, SLC29A2, SLC2A4, SLC2A4RG,
SLC2A8, SLC30A5, SLC30A6, SLC30A7, SLC33A2, SLC35A3, SLC35A5, SLC35C1, SLC35E4, SLC35F2, SLC35H1, SLC37A2, SLC37A4, SLC38A1, SLC38A6, SLC39A11, SLC39A6, SLC39A8, SLC39A9, SLC3A2, SLC43A1, SLC43A3, SLC44A1, SLC4A8, SLC52A2,
SLC5A6, SLC6A9, SLC7A5, SLCO4A1, SLF2, SMAD3, SMAD6, SMARCA2, SMARCAD1, SMARCC1, SMC3, SMCR8, SMG9, SMIM12, SMIM7, SMYD2, SMYD5, SNAPC5, SND1, SNF8, SNRNP200, SNRNP35, SNRNP70, SNRPA, SNRPA1,
SNRPB, SNRPC, SNRPD1, SNRPD2, SNRPE, SNRPF, SNU13, SNUPN, SNX17, SNX30, SNX33, SNX5, SOCS4, SOD1, SORD, SOS1, SOX12, SPAG4, SPATA13, SPG11, SPG21, SPHK1, SPHK2, SPIN3, SPNS1,
SPNS2, SPPL2B, SPRED1, SPRYD4, SPTY2D1, SQSTM1, SRCAP, SRF, SRFBP1, SRM, SRP19, SRP54, SRP68, SRP9, SRPRA, SRRM1, SRRM2, SRSF1, SRSF10, SRSF2, SRSF5, SRSF6, SRSF7, SSBP1, SSR4,
SSU72, ST3GAL1, ST3GAL2, ST7L, STAC, STAG1, STAMBPL1, STARD7, STAT3, STAT5B, STIP1, STK32C, STK40, STMP1, STOM, STOML2, STRADA, STRIP1, STT3A, STT3B, STUB1, STX10, STX16, STX4, SUCLA2,
SUCLG2, SUGP2, SUGT1, SUMF1, SUPT3H, SUPT5H, SUPV3L1, SURF6, SUV39H2, SYMPK, SYNCRIP, SYT8, TACO1, TACR2, TADA1, TADA2A, TAF12, TAF15, TAF1D, TAF4B, TAF5, TAF9, TAGLN2, TAMM41, TARBP2,
TARS1, TASOR2, TATDN2, TBC1D16, TBC1D17, TBC1D2, TBC1D22A, TBCB, TBCD, TBL1X, TBL1XR1, TBL3, TCAIM, TCERG1, TCF3, TCFL5, TCIRG1, TCP1, TCP11L1, TCTA, TDG, TDRD3, TEAD3, TEAD4, TECR,
TEFM, TELO2, TENT2, TENT4A, TET3, TEX10, TEX264, TFAP4, TGIF2, TGIF2-RAB5IF, THADA, THAP11, THAP5, THAP6, THAP7, THAP8, THAP9, THBD, THG1L, THNSL1, THOC1, THOC5, THOC7, THRAP3, THTPA,
THUMPD3, TIAL1, TICRR, TIGD1, TIGD5, TIGD7, TIMCC, TIMM13, TIMM22, TIMM8A, TIMM9, TINF2, TIPIN, TKFC, TLCD1, TLE3, TLE6, TM2D3, TM9SF4, TMA16, TMA7, TMCO1, TMED1, TMED10, TMED3,
TMED7-TICAM2, TMEM11, TMEM116, TMEM120B, TMEM131L, TMEM132A, TMEM138, TMEM147, TMEM14C, TMEM165, TMEM168, TMEM177, TMEM18, TMEM186, TMEM187, TMEM192, TMEM222, TMEM230, TMEM234, TMEM243, TMEM248, TMEM268, TMEM33, TMEM39B, TMEM41A,
TMEM44, TMEM69, TMEM97, TMEM9B, TMSB10, TMUB1, TMX1, TNFRSF12A, TNFRSF1A, TNFRSF21, TNIK, TNK2, TNPO2, TNRC18, TOB2, TOGARAM1, TOMM20, TOMM22, TOMM34, TOMM40, TOMM5, TOMM6, TONSL, TOP1, TOPBP1,
TOR1A, TOR4A, TOX4, TPCN1, TPD52L2, TPM2, TPRN, TRA2B, TRAF2, TRAF4, TRAM2, TRAPPC3, TRAPPC6A, TRAPPC9, TRERF1, TRIB1, TRIM25, TRIM4, TRIM47, TRIM52, TRIM65, TRIM8, TRIOBP, TRIP11, TRIP6,
TRMO, TRMT1, TRMT10C, TRMT2A, TRMT6, TRMT61B, TRNT1, TRPC4AP, TRPM7, TRUB2, TSACC, TSC1, TSC22D1, TSEN2, TSEN34, TSFM, TSG101, TSKU, TSLIG3A, TSLIG3C, TSPAN4, TSPO, TSR1, TSSC4, TTC17,
TTC27, TTC28, TTC33, TTC4, TTF2, TTI1, TTL, TUBA1B, TUBA1C, TUBA4B, TUBB4B, TUBB6, TUFM, TUT1, TWNK, TXLNA, TXLNG, TXN, TXNDC17, TXNDC5, TXNDC9, TXNRD2, TYSND1, UBA1, UBA2,
UBA52, UBAC2, UBAP2, UBAP2L, UBC, UBE2C, UBE2D2, UBE2D3, UBE2D4, UBE2G2, UBE2Q1, UBE2R2, UBE2S, UBE2V1, UBE2W, UBE2Z, UBIAD1, UBL5, UBP1, UBR5, UBXN11, UBXN6, UBXN8, UCHL3, UCKL1,
UCP2, UFC1, UFSP1, UGDH, UHRF1, UIMC1, ULK3, UNC13D, UNG, UNK, UPF2, UQCC1, UQCC2, UQCC5, UQCR11, URB1, URB2, URI1, URM1, USE1, USO1, USP1, USP3, USP32, USP35,
USP36, USP39, USP4, USP43, USP48, USP5, USP9X, USPL1, UTP11, UTP18, UTP20, UTP23, UTP25, UTP3, UTP4, UTP6, VAC14, VASP, VAT1, VAV2, VCPIP1, VDAC1, VDAC2, VEGFA, VEZT,
VGLL4, VIM, VIPAS39, VIRMA, VPS18, VPS26C, VPS28, VPS33A, VPS51, VPS53, VTA1, VTI1A, WARS1, WARS2, WASHC4, WBP2, WDR12, WDR13, WDR26, WDR27, WDR3, WDR31, WDR35, WDR36, WDR4,
WDR43, WDR5, WDR53, WDR59, WDR5B, WDR6, WDR73, WDR74, WDR75, WDR77, WDR81, WDR82, WDR83OS, WDR89, WEE1, WFDC3, WLS, WNK3, WRAP53, WTAP, XPO1, XPO4, XPO5, XPO6, XPOT,
XRCC3, XRCC5, XRCC6, XRN2, XRRA1, XYLB, XYLT2, YBEY, YBX1, YDJC, YIF1A, YJU2, YRDC, YTHDF1, YTHDF2, YWHAE, YWHAG, ZBTB1, ZBTB2, ZBTB21, ZBTB3, ZBTB35, ZBTB45, ZBTB49, ZBTB7A,
ZC3H10, ZC3H12A, ZC3H15, ZC3H4, ZC3H6, ZCCHC7, ZDHHC8, ZFP36L1, ZFP62, ZFP69B, ZFP91, ZFYVE27, ZMAT1, ZMPSTE24, ZNF121, ZNF169, ZNF2, ZNF202, ZNF213, ZNF23, ZNF239, ZNF250, ZNF274, ZNF276, ZNF292,
ZNF3, ZNF324, ZNF324B, ZNF331, ZNF335, ZNF33A, ZNF33B, ZNF354B, ZNF354C, ZNF367, ZNF37A, ZNF384, ZNF394, ZNF410, ZNF444, ZNF446, ZNF451, ZNF460, ZNF473, ZNF480, ZNF485, ZNF496, ZNF500, ZNF507, ZNF529,
ZNF543, ZNF544, ZNF550, ZNF557, ZNF562, ZNF565, ZNF566, ZNF574, ZNF581, ZNF584, ZNF586, ZNF587B, ZNF593, ZNF628, ZNF639, ZNF689, ZNF692, ZNF7, ZNF749, ZNF75A, ZNF76, ZNF771, ZNF776, ZNF785, ZNF8,
ZNF805, ZNF81, ZNF83, ZNF837, ZNF843, ZNF846, ZNF850, ZNHIT2, ZNHIT3, ZNHIT6, ZRANB3, ZSCAN2, ZSCAN22, ZSCAN5A, ZSWIM7, ZZZ3
